Rgs2
Mus musculus, miEAA, miRTarBase mature

microRNAs (2):
- mmu-miR-1193-3p
- mmu-miR-223-3p
